# lipoyl(octanoyl) transferase activity

Organism: Schizosaccharomyces pombe
Source: Gene Ontology annotations
Aspect: molecular function
Evidence codes: IBA biological aspect of ancestor; IEA electronic annotation

Catalysis of the reaction: L-lysyl-[protein] + octanoyl-[ACP] = H+ + holo-[ACP] + N6-octanoyl-L-lysyl-[protein].

Genes annotated directly (1):
- lip2 (lipoate-protein ligase): enables, IEA; IBA

Identifier: GO:0033819
Synonyms: lipoate/octanoate transferase activity; lipoyl (octanoyl)-acyl carrier protein:protein transferase activity; lipoyl (octanoyl)-acyl-carrier-protein-protein N-lipoyltransferase activity; octanoyl-acyl carrier protein-protein N-octanoyltransferase activity; octanoyl-acyl-carrier-protein-protein N-octanoyltransferase activity; octanoyl-acyl-carrier-protein:protein N-octanoyltransferase activity
Parent terms: is a acyltransferase activity, transferring groups other than amino-acyl groups; is a catalytic activity, acting on a protein
